# Severe X-linked mitochondrial encephalomyopathy ORPHA:238329

Organism: Homo sapiens
Source: Enrichr library Orphanet Augmented 2021
Set type: genes associated with a disease
Resource: http://www.orphadata.org/

Genes (101):
MRPL15 VDAC1 CKS1B POC1A COQ3 UNG ATP5MC1 PRMT5 AIFM1 PHB1 BCS1L PCNA DNAJC11 MRPL37 ECHS1 AFG3L2 TRAP1 MRPL13 NDUFA8 UBE2T STOML2 TACO1 PA2G4 MDH2 FEN1
TMEM177 NSDHL CCT3 CCT5 SLC37A4 PDCD2L DARS2 NDUFAB1 HMBS HSPE1 CCT7 TSFM MCM3 IARS2 ETFA FH POLD2 NME1 CCT6A AIMP2 DCTPP1 CCDC51 MTHFD1 CHCHD3 PSMG1
MTCH2 HSPA9 DLD DKC1 CDK4 MRPL58 ZWINT PXMP2 COX5A PDHA1 RUVBL1 AHCY TWNK MRPS15 MCCC2 XRCC6 RTN4IP1 AURKA PRDX3 MRPL39 C1QBP PRDX4 MRPL16 GMNN SLC25A10
ERAL1 SLC25A5 IMMT MAIP1 ATP5F1C HSD17B10 TUBG1 ATP5F1B CHCHD4 HSPD1 MRPL45 MRPL12 ATIC SLC25A3 DNAJA3 ATP5MC3 TUFM GOT2 MRPS9 MRPL11 MRPS35 SFXN4 TIMM8A SHMT2 EBP
AK2
